Relations of Homo sapiens RYR3 in curated interaction databases, through Pathway Commons

RYR3 interacts with APBB1 (IntAct) [PMID 24284412]; BCL2L1 (BioGRID) [PMID 25872771]; BMI1 (BioGRID) [PMID 24457600]; CFTR (BioGRID) [PMID 17110338]; CUL1 (IntAct/BioGRID) [PMID 21145461]; DDX39A (BioGRID) [PMID 32393512]; FKBP1A (BioGRID/HPRD) [PMID 11171121, 11598113]; FKBP1B (BioGRID) [PMID 11598113]; HNF1A (IntAct/BioGRID) [PMID 20195357]; METTL14 (BioGRID) [PMID 36597993]; PRKN (BioGRID) [PMID 35256949]; PTEN (BioGRID) [PMID 30631154]; RTN4 (IntAct/BioGRID) [PMID 30021884]; RYR2 (BioGRID/HPRD) [PMID 12213830]; SRI (BioGRID) [PMID 33060591]; TIAM1 (IntAct) [PMID 35914814]; UGGT1 (IntAct/BioGRID) [PMID 30021884]; VCP (BioGRID) [PMID 29599191].